Nicrophorus vespilloides: curated Gene Ontology annotations
Source: UniProt-GOA
Evidence codes: IDA direct assay

2',3'-cyclic GMP-AMP synthase activity (molecular function, GO:0061501)
- cGLR (Cyclic GMP-AMP synthase-like receptor): enables, IDA PMID:37379839

double-stranded DNA binding (molecular function, GO:0003690)
- cGLR: enables, IDA PMID:37379839
